# Basel-Vanagaite-Smirin-Yosef syndrome

Organism: Homo sapiens
Source: Orphanet rare diseases and associated genes

A rare, genetic intellectual disability syndrome characterized by severe global developmental delay with intellectual disability, microcephaly, growth retardation, ocular defects such as congenital cataract, and nevus flammeus simplex on the forehead. Cardiac, urogenital, and skeletal abnormalities, as well as seizures are present in most patients. Dysmorphic craniofacial features include sparse hair, downslanting palpebral fissures, hypertelorism, broad and overhanging nasal tip and short philtrum, among others.

Associated genes (1):
- MED25 (mediator complex subunit 25): disease-causing germline mutation(s), PMID:25792360

Identifier: ORPHA:464738
Parent terms: is a Multiple congenital anomalies/dysmorphic syndrome-intellectual disability; is a Genetic multiple congenital anomalies/dysmorphic syndrome-intellectual disability; is a Syndromic genetic cataract; is a Syndromic cataract
